Organism: Homo sapiens
Source: ChEA3 tissue library, urinary
Content: genes co-expressed with the factor in samples of this tissue

Co-expressed genes (300):
ZNF20, ZNF674, MPV17L, SLC35A3, PXMP4, PIGB, ZNF765, ZBTB3, ZNF169, EFCAB11, CTD-2206N4.4, ZNF619, MDS2, THAP6, SLC25A16, OPRD1, PCBD2, MYCBPAP, FRRS1L, CDC20B, CTD-2521M24.4, PUS10, PAAF1, CTD-2026D20.3, TAS2R4,
ZNF726, ZNF716, FBXO48, AP5S1, MORN3, CACNA1A, RPS6KA5, GFOD2, SAG, ZNF506, ETFBKMT, ZNF675, ZBTB8B, ZNF793, RP11-551L14.4, SSTR2, C2orf81, BCL2L14, MTO1, CTD-2245F17.3, SFT2D2, C5AR2, GTF2IRD2, ZNF273, ZNF99,
CYP1A2, RP11-286N22.8, OR7D2, TSLIG3C, RP11-386I23.1, BCAS4, CABP4, DPH6, AC016712.1, SPATA21, FBXL18, RP11-483G21.3, FAM151B, DRC8, KCTD18, FAM9C, PCDHGA8, ZNF835, NEK5, AMD1P4, KCNA7, ZNF383, GRM6, CATSPER2, ZNF483,
SLC60A2, ZNF891, USP8, CTRC, PRR23C, A1BG, DDX50P1, MOGAT3, DNAL1, ZNF557, ZNF329, SRARP, FUT1, GFI1B, RAD9B, CTD-2547L16.3, RAD51D, FAM221A, HINFP, IZUMO2, ZNF844, ADGRD2, ZNF382, ZNF829, HCAR1,
WDR93, CASP16P, RP11-44F14.1, CA6, CHST12, CEACAM8, GABPB2, C3orf62, FCRL2, PCDHA9, RP11-586D19.1, MTND2P12, KCNJ14, PDE12, GK5, WDR31, SVOP, TMEM236, C2orf92, RP11-226E21.4, ZNF549, MTND1P10, TYW5, SAR1B, MLANA,
AP4S1, DNAAF1, ZBTB25, CRX, ZNF814, ASB18, RP11-169L17.3, POM121L7P, AC083899.1, AK9, TLCD2, AGO3, ZNF26, BCLAF3, TBC1D27P, C1orf167, RP5-961K14.2, ADAM29, SLC26A8, ZNF568, SIGLEC10, TPTE2P2, CFAP107, RP11-77H9.1, IZUMO1,
TMEM192, KIR3DX1, UQCRHL, FAM227A, DELEC1, SLC25A45, AC111200.2, OR51E2, BEND2, DUSP28, ZNF347, ATP1A4, TCEANC, PLEKHD1, ZNF431, DHODH, ZNF788P, ZNF8, ZNF774, PBOV1, DMAC2L, RP11-1016B18.1, ABC7-42404400C24.1, IL12RB1, XPNPEP3,
ZNF490, MRPS17P1, NLRP12, ZNF470, LRRD1, CTCFL, AF111168.1, IBA57, RP5-859M6.1, MTND4P30, TCEANC2, RDH13, PDCD6IPP2, NANOGP1, RNF115, C12orf76, SPP2, RSPH3, HNRNPA1P54, LRIG2, HERC4, LGSN, ZNF665, TOR1AIP2, ZNF763,
AGBL2, SLC51A, TSPAN19, ZNF70, FBXO27, PCDHA10, METTL21A, TMEM67, ARL11, ELMOD3, CCDC38, AACS, CCL16, RP3-499B10.3, ZNF264, RP11-270M14.1, FUT2, CCDC158, P2RX4, CA5A, IGHVII-20-3, DRAXIN, OTUD6A, SEPTIN14, GPR82,
KCNG4, ZBTB8A, LA16C-431H6.6, TCF23, RPS11P6, CNDP1, YWHAQP5, ZNF556, ZNF766, MPLKIP, RP11-2I17.1, RP11-307A17.2, PSPN, TLCD3B, FCF1, TMEM116, COX18, TMEM266, MITD1, USHBP1, CYP3A43, SH2D3A, ABHD18, ARL17B, IARS2P1,
DNAH2, VMAC, CIBAR1P2, HMGB1P8, DAND5, BNIPL, AL049794.1, GOSR1, CTD-3105H18.14, CIMIP5, CNBD2, SERPINA10, OPA3, CA5B, TSPAN10, RP11-58E21.1, BNIP3P28, ZNF492, TSPAN31, NCMAP, ZNF90P3, SCAND2P, CFAP97D1, RP11-570L14.1, AL353898.1,
PANO1, ZNF843, ZNF429, IRGQ, AC156455.2, DZANK1, DRC9, HAMP, TAF8, RP11-444E17.6, ABHD1, HEMK1, PRR27, RSKR, GRK7, INPP5B, ART3, STKLD1, GTF2IP7, LRRC57, RP13-198D9.4, PSMG4, PCSK7, SPN, LRTOMT

Transcription factor: ZNF563 (zinc finger protein 563)
